Organism: Homo sapiens
Source: Harmonizome dataset GeneRIF Biological Term Annotations
Set type: biological term
Association: gene-biological term associations from literature-supported statements describing functions of genes
Measurement: association by literature curation

Genes (266):
ABCC10 ABCC2 ABI1 ABL1 ACTB ACTN2 ADAM12 ADCY6 AGAP2 AKAP9 ALDH16A1 APOE APTX AR ARHGEF7 ASF1B ASPM ATG9A ATRN ATRX AUH AURKB AURKC BARD1 BBS5
BCL2 BRCA1 BRCA2 BRD2 BRD4 BRD7 BST2 CADM3 CALHM1 CAMP CAMSAP2 CASP3 CASZ1 CBX3 CCDC39 CDC42 CDC45 CDH1 CDK9 CENPI CENPM CEP290 CERK CETN2 CETP
CFTR CHODL CIB2 CLIP1 CLOCK CLU CNTROB COL11A1 COL11A2 CRP CTNNB1 CUL3 CUTA CXCR3 DAXX DCN DCP2 DGAT1 DGKE DIAPH1 DIAPH3 DNAAF4 DPP9 DYSF ECD
ECRG4 ECT2 EFHD2 EGFR EIF3K ERBB2 ESR1 FADS1 FAM110A FAM110B FAM20A FAM9A FANCI FECH FLCN FN1 GAK GBA1 GEMIN6 GJB2 GLP1R GLUD1 GLUD2 GNAS GRAMD4
GRB2 GRK1 GRSF1 GSN GTPBP3 HCFC1 HEXIM1 HJV HLA-G HMGN1 HOOK2 HOTS HS3ST1 HSPA8 ICOS IGF1 IGFBP3 INPPL1 ITGA2B ITGA4 ITGAM ITGB2 JAK2 KCNA5 KIDINS220
KIF4A KLHL21 KLK3 KMT2A KRT18 KRT8 LASP1 LCK LMTK2 LRRK2 LST1 LZTR1 MAD2L1BP MALAT1 MAP1LC3A MAPT MARCHF8 MEN1 MFSD1 MIS12 MMP2 MTA1 MTMR4 MUS81 MX1
MYH9 MYO7A NCF1 NCK1 NCKAP1L NEU4 NEWENTRY NOS3 NPC1 NPM1 NQO1 NUS1 OAS1 ODF2 PA2G4 PAK2 PANX1 PARD3B PATL1 PCM1 PCSK6 PDLIM1 PGAP6 PGRMC1 PKHD1
PLAAT4 PLD2 PLD3 PLD6 PLIN5 PLK1 PLK3 PLK4 POFUT1 PON2 POT1 POU5F1 PPARA PPP1R2 PPP3R2 PRKCQ PRMT5 PRPF19 PRUNE2 PTGES3 PTPN11 PTPN6 PTPRS RAD17 RAF1
RAP1A RAPGEF3 RARA RASL10A RASSF5 RDH11 REEP1 RHOA RHOJ RIPOR2 RN7SK RUNX1 RXFP1 S100A4 SACK1H SALL1 SELENOP SERBP1 SERINC2 SKA3 SLC1A2 SLC26A11 SLC37A3 SLC39A5 SLPI
SMARCA4 SNCA SNUPN SPG21 SPIN1 SPN SPP1 ST6GAL1 ST6GALNAC1 STK25 STOM STOML1 STOML2 SYNM SYVN1 TACC1 TBCB TIMM17B TLR9 TMEM106B TMEM127 TMEM47 TMEM9 TMPRSS6 TMSB4X
TOPORS TRIP6 TTC21B TTN TUBB1 TXNRD1 VCAM1 WASF1 WHRN WRN YIF1A YIPF5 YWHAZ ZDHHC2 ZNF268 ZWILCH

Gene set: localizes
